Oculofaciocardiodental syndrome ORPHA:2712
Homo sapiens, Enrichr library Orphanet Augmented 2021

Set type: genes associated with a disease
Resource: http://www.orphadata.org/

Genes (101):
- SF3A1 (splicing factor 3a subunit 1)
- SMARCC1 (SWI/SNF related BAF chromatin remodeling complex subunit C1)
- LARP1 (La ribonucleoprotein 1, translational regulator)
- ZNF142 (zinc finger protein 142)
- HNRNPUL1 (heterogeneous nuclear ribonucleoprotein U like 1)
- SNRNP200 (small nuclear ribonucleoprotein U5 subunit 200)
- SAP130 (Sin3A associated protein 130)
- KMT2D (lysine methyltransferase 2D)
- PARP1 (poly(ADP-ribose) polymerase 1)
- RRP1B (ribosomal RNA processing 1B)
- TRRAP (transformation/transcription domain associated protein)
- SAFB (scaffold attachment factor B)
- POM121 (POM121 transmembrane nucleoporin)
- CAD (carbamoyl-phosphate synthetase 2, aspartate transcarbamylase, and dihydroorotase)
- SETD1A (SET domain containing 1A, histone lysine methyltransferase)
- ZBTB39 (zinc finger and BTB domain containing 39)
- TIMELESS (timeless circadian regulator)
- SON (SON DNA and RNA binding protein)
- POLR2A (RNA polymerase II subunit A)
- LATS1 (large tumor suppressor kinase 1)
- XPO5 (exportin 5)
- EP300 (EP300 lysine acetyltransferase)
- CREBBP (CREB binding lysine acetyltransferase)
- HUWE1 (HECT, UBA and WWE domain containing E3 ubiquitin protein ligase 1)
- KDM3B (lysine demethylase 3B)
- MCM3AP (minichromosome maintenance complex component 3 associated protein)
- TCF20 (transcription factor 20)
- CDK12 (cyclin dependent kinase 12)
- PROSER1 (proline and serine rich 1)
- BRPF1 (bromodomain and PHD finger containing 1)
- MTOR (mechanistic target of rapamycin kinase)
- TOPBP1 (DNA topoisomerase II binding protein 1)
- FUBP1 (far upstream element binding protein 1)
- DDX12P (DEAD/H-box helicase 12, pseudogene)
- GSE1 (Gse1 coiled-coil protein)
- UBAP2L (ubiquitin associated protein 2 like)
- BAZ1B (bromodomain adjacent to zinc finger domain 1B)
- MAML1 (mastermind like transcriptional coactivator 1)
- ICE1 (interactor of little elongation complex ELL subunit 1)
- PRRC2C (proline rich coiled-coil 2C)
- SETD2 (SET domain containing 2, histone lysine methyltransferase)
- NSD2 (nuclear receptor binding SET domain protein 2)
- EZH2 (enhancer of zeste 2 polycomb repressive complex 2 subunit)
- INCENP (inner centromere protein)
- NUP153 (nucleoporin 153)
- MED12 (mediator complex subunit 12)
- MDC1 (mediator of DNA damage checkpoint 1)
- TCERG1 (transcription elongation regulator 1)
- PHF8 (PHD finger protein 8)
- ZMYM3 (zinc finger MYM-type containing 3)
- BRD2 (bromodomain containing 2)
- CNOT1 (CCR4-NOT transcription complex subunit 1)
- SIN3A (SIN3 transcription regulator family member A)
- LIG3 (DNA ligase 3)
- DNMT1 (DNA methyltransferase 1)
- BCOR (BCL6 corepressor)
- DROSHA (drosha ribonuclease III)
- ZBED4 (zinc finger BED-type containing 4)
- SCAF8 (SR-related CTD associated factor 8)
- CHD8 (chromodomain helicase DNA binding protein 8)
- CASP2 (caspase 2)
- RBM12 (RNA binding motif protein 12)
- TAF4 (TATA-box binding protein associated factor 4)
- PRPF8 (pre-mRNA processing factor 8)
- MED1 (mediator complex subunit 1)
- NUP160 (nucleoporin 160)
- NUP205 (nucleoporin 205)
- NCAPD3 (non-SMC condensin II complex subunit D3)
- DCAF1 (DDB1 and CUL4 associated factor 1)
- GPATCH8 (G-patch domain containing 8)
- ILF3 (interleukin enhancer binding factor 3)
- DIDO1 (death inducer-obliterator 1)
- SENP1 (SUMO specific peptidase 1)
- MSH6 (mutS homolog 6)
- BAZ2A (bromodomain adjacent to zinc finger domain 2A)
- SPEN (spen family transcriptional repressor)
- EP400 (E1A binding protein p400)
- AMER1 (APC membrane recruitment protein 1)
- POLA1 (DNA polymerase alpha 1, catalytic subunit)
- ATXN2L (ataxin 2 like)
- PAXIP1 (PAX interacting protein 1)
- HNRNPU (heterogeneous nuclear ribonucleoprotein U)
- KDM5C (lysine demethylase 5C)
- ARID1A (AT-rich interaction domain 1A)
- RFX7 (regulatory factor X7)
- DHX9 (DExH-box helicase 9)
- SMC3 (structural maintenance of chromosomes 3)
- NUP188 (nucleoporin 188)
- SMC1A (structural maintenance of chromosomes 1A)
- SRCAP (Snf2 related CREBBP activator protein)
- CTCF (CCCTC-binding factor)
- TOP2B (DNA topoisomerase II beta)
- PRKDC (protein kinase, DNA-activated, catalytic subunit)
- SCAF4 (SR-related CTD associated factor 4)
- POLE (DNA polymerase epsilon, catalytic subunit)
- HCFC1 (host cell factor C1)
- HNRNPA1 (heterogeneous nuclear ribonucleoprotein A1)
- POM121C (POM121 transmembrane nucleoporin C)
- MED14 (mediator complex subunit 14)
- CHD4 (chromodomain helicase DNA binding protein 4)
- ARID2 (AT-rich interaction domain 2)
